Organism: Caenorhabditis elegans
Source: GTRD 18.06
Method: at least one ChIP-seq meta-cluster of the factor in the promoter, -1000 to +100 bp from the transcription start site

Bound genes (262):
21ur-11627, 21ur-1167, 21ur-13444, 21ur-13979, 21ur-15284, 21ur-5640, 21ur-640, 21ur-6936, 21ur-718, 21ur-7455, aka-1, akap-17A, anr-25, anr-58, atad-3, atx-2, B0035.3, B0334.12, B0495.9, B0511.17, bag-1, bmy-1, bop-1, C02B4.8, C02B4.t2,
C04A11.t1, C04G6.12, C05D2.16, C05D2.17, C06G1.t1, C07H6.2, C10C6.8, C13G3.6, C13G3.8, C14F11.14, C16C10.4, C26B2.7, C28G1.2, C28G1.8, C28G1.9, C28G1.t1, C30E1.9, C33G3.12, C33G3.t2, C41C4.11, C41C4.9, C45B11.8, C45B11.9, C45G9.11, C45G9.2,
C46F11.4, C51F7.3, C51F7.4, C53B4.3, cdc-14, ceh-20, cept-2, chd-7, chst-1, cnk-1, coa-3, cpsf-1, cyn-10, dhhc-4, dnj-28, dpm-3, duo-3, ears-2, ech-5, ecps-1, eel-1, eif-3.B, eif-3.E, emb-1, exos-9,
F09E5.11, F09E5.18, F10E9.11, F10E9.4, F10E9.5, F10E9.7, F13A7.14, F15G9.8, F15G9.t1, F15G9.t2, F25H9.7, F26G1.1, F28D1.13, F31F7.5, F31F7.6, F32E10.10, F35D11.4, F35H8.10, F35H8.t1, F36H1.17, F38E11.14, F39G3.3, F41D9.t3, F44E5.4, F44E5.5,
F56B3.11, F56G4.6, F58A3.6, F59C6.15, F59C6.18, F59C6.19, fbxa-221, fbxb-85, fib-1, gfm-1, gldi-1, gsa-1, H09I01.2, H09I01.4, hach-1, hcp-6, hex-3, idhg-1, K01A6.21, K01G5.10, K05C4.2, K05C4.7, K06A4.13, K06A4.t1, K10D2.5,
K11H12.12, K11H12.13, K11H12.8, K12H4.5, kars-1, kat-1, klp-11, let-630, lig-4, lin-35, lin-66, linc-82, linc-91, M01F1.9, M02F4.t1, M02F4.t2, mex-1, mir-51, mir-52, mlcd-1, mog-3, mog-4, mppb-1, mrck-1, mrps-28,
mrps-35, mrt-2, mtcu-2, mut-15, nhr-255, nmad-1, npp-18, npp-6, nrde-2, pak-2, pfd-4, pfd-5, pinn-1, plrg-1, pola-1, ppcd-1, pph-4.1, pptr-2, pqbp-1.2, pqn-51, prp-19, prp-21, R01H5.2, R01H5.t1, R04D3.t2,
R04D3.t3, R12C12.8, rab-7, rict-1, rnf-121, rpl-15, rpl-3, rpl-37A, rpr-1, rps-23, rps-24, sas-4, sec-15, sec-61.B, set-2, spcs-3, spd-5, spe-48, spgt-1, sre-1, sre-23, supr-1, sws-1, swsn-3, T03F7.14,
T03F7.8, T06C12.16, T07F10.3, T13C5.6, T14B4.3, T19B4.8, T19B4.9, T23E1.6, T25D3.8, T28C12.8, tasp-1, trap-3, ttc-4, ttll-4, twk-5, ubc-6, ufd-3, uncp-18, vps-51, W03C9.5, W03C9.9, W03H9.2, W05B2.8, W08E12.7, wbp-4,
wrt-3, Y32B12B.4, Y37A1B.332, Y37A1B.333, Y37A1B.335, Y37A1B.336, Y37A1B.337, Y38F2AR.16, Y38F2AR.17, Y41D4A.4, Y41D4A.6, Y43F8C.22, Y47D3A.1, Y50E8A.8, Y62F5A.12, Y64H9A.1, Y73B6BL.29, Y75B12B.11, Y75B12B.12, Y75B8A.31, Y7A9D.62, Y7A9D.64, Y7A9D.65, Y7A9D.t1, Y97E10AR.1,
ZC455.14, ZC455.t1, zipt-9, ZK265.10, ZK380.3, ZK484.10, ZK484.9, ZK643.9, ZK678.11, ZK678.t1, ZK994.7, ZK994.t2

Factor: hlh-8 (Twist-related protein)
